UDP-glucose 4,6-dehydratase activity
Mus musculus, Gene Ontology annotations

Catalysis of the reaction: UDP-D-glucose = H2O + UDP-4-dehydro-6-deoxy-D-glucose.

Identifier: GO:0050377
Parent terms: is a hydro-lyase activity
Aspect: molecular function
Evidence codes: IDA direct assay; IEA electronic annotation; ISO sequence orthology

Genes annotated directly (1):
- Tgds (TDP-glucose 4,6-dehydratase): enables, IDA PMID:40836090; IEA; ISO
